Organism: Homo sapiens
Source: miEAA, GO Annotations indirect mature

microRNAs (600):
hsa-let-7a-3p, hsa-let-7a-5p, hsa-let-7b-3p, hsa-let-7b-5p, hsa-let-7c-5p, hsa-let-7d-5p, hsa-let-7f-1-3p, hsa-let-7f-2-3p, hsa-let-7f-5p, hsa-miR-1-3p, hsa-miR-101-3p, hsa-miR-103a-2-5p, hsa-miR-106a-3p, hsa-miR-106a-5p, hsa-miR-106b-3p, hsa-miR-106b-5p, hsa-miR-107, hsa-miR-10a-5p, hsa-miR-10b-5p, hsa-miR-1179, hsa-miR-1185-1-3p, hsa-miR-1185-2-3p, hsa-miR-1200, hsa-miR-1207-3p, hsa-miR-1208,
hsa-miR-122-3p, hsa-miR-122-5p, hsa-miR-1227-3p, hsa-miR-1236-3p, hsa-miR-124-3p, hsa-miR-1246, hsa-miR-1247-3p, hsa-miR-1250-3p, hsa-miR-1258, hsa-miR-125a-3p, hsa-miR-1261, hsa-miR-1262, hsa-miR-127-5p, hsa-miR-1273h-5p, hsa-miR-1277-3p, hsa-miR-1277-5p, hsa-miR-128-3p, hsa-miR-1283, hsa-miR-129-5p, hsa-miR-1290, hsa-miR-1297, hsa-miR-1302, hsa-miR-1303, hsa-miR-1304-3p, hsa-miR-1306-5p,
hsa-miR-1307-3p, hsa-miR-130a-3p, hsa-miR-132-3p, hsa-miR-1322, hsa-miR-134-5p, hsa-miR-1343-3p, hsa-miR-136-5p, hsa-miR-137-3p, hsa-miR-138-1-3p, hsa-miR-138-5p, hsa-miR-141-3p, hsa-miR-142-3p, hsa-miR-142-5p, hsa-miR-143-3p, hsa-miR-144-3p, hsa-miR-145-5p, hsa-miR-1468-3p, hsa-miR-146a-5p, hsa-miR-146b-5p, hsa-miR-148a-5p, hsa-miR-148b-5p, hsa-miR-149-3p, hsa-miR-149-5p, hsa-miR-151a-3p, hsa-miR-153-5p,
hsa-miR-154-3p, hsa-miR-155-5p, hsa-miR-15a-5p, hsa-miR-15b-5p, hsa-miR-16-5p, hsa-miR-17-5p, hsa-miR-181a-2-3p, hsa-miR-181a-5p, hsa-miR-181b-5p, hsa-miR-181c-5p, hsa-miR-181d-5p, hsa-miR-1827, hsa-miR-183-5p, hsa-miR-185-5p, hsa-miR-186-5p, hsa-miR-187-5p, hsa-miR-18a-5p, hsa-miR-18b-5p, hsa-miR-190a-3p, hsa-miR-190a-5p, hsa-miR-190b-5p, hsa-miR-191-5p, hsa-miR-1910-3p, hsa-miR-1913, hsa-miR-1915-3p,
hsa-miR-192-5p, hsa-miR-193b-3p, hsa-miR-196b-5p, hsa-miR-1976, hsa-miR-199a-3p, hsa-miR-199a-5p, hsa-miR-199b-5p, hsa-miR-19a-3p, hsa-miR-19b-3p, hsa-miR-200a-3p, hsa-miR-200b-3p, hsa-miR-200c-3p, hsa-miR-200c-5p, hsa-miR-203a-3p, hsa-miR-204-3p, hsa-miR-204-5p, hsa-miR-2054, hsa-miR-208a-5p, hsa-miR-208b-5p, hsa-miR-20a-5p, hsa-miR-20b-3p, hsa-miR-20b-5p, hsa-miR-21-5p, hsa-miR-210-3p, hsa-miR-211-5p,
hsa-miR-2113, hsa-miR-212-3p, hsa-miR-214-3p, hsa-miR-215-5p, hsa-miR-216a-5p, hsa-miR-216b-5p, hsa-miR-217-5p, hsa-miR-218-5p, hsa-miR-219b-3p, hsa-miR-22-3p, hsa-miR-221-3p, hsa-miR-223-3p, hsa-miR-223-5p, hsa-miR-2276-5p, hsa-miR-2277-3p, hsa-miR-2355-3p, hsa-miR-23a-5p, hsa-miR-23b-5p, hsa-miR-24-3p, hsa-miR-25-3p, hsa-miR-25-5p, hsa-miR-2682-5p, hsa-miR-26a-5p, hsa-miR-26b-5p, hsa-miR-27a-3p,
hsa-miR-27b-3p, hsa-miR-299-5p, hsa-miR-29b-1-5p, hsa-miR-29b-3p, hsa-miR-300, hsa-miR-302c-3p, hsa-miR-302f, hsa-miR-3074-3p, hsa-miR-30a-5p, hsa-miR-30b-3p, hsa-miR-30b-5p, hsa-miR-30c-1-3p, hsa-miR-30c-2-3p, hsa-miR-30c-5p, hsa-miR-30d-5p, hsa-miR-30e-5p, hsa-miR-3118, hsa-miR-3121-3p, hsa-miR-3128, hsa-miR-3133, hsa-miR-3135b, hsa-miR-3136-5p, hsa-miR-3137, hsa-miR-3147, hsa-miR-3148,
hsa-miR-3160-3p, hsa-miR-3161, hsa-miR-3164, hsa-miR-3167, hsa-miR-3171, hsa-miR-3177-5p, hsa-miR-3183, hsa-miR-3189-5p, hsa-miR-3192-5p, hsa-miR-3194-5p, hsa-miR-3199, hsa-miR-32-3p, hsa-miR-32-5p, hsa-miR-320e, hsa-miR-324-3p, hsa-miR-324-5p, hsa-miR-329-3p, hsa-miR-329-5p, hsa-miR-330-3p, hsa-miR-331-3p, hsa-miR-335-5p, hsa-miR-338-3p, hsa-miR-339-5p, hsa-miR-33a-5p, hsa-miR-33b-3p,
hsa-miR-33b-5p, hsa-miR-340-5p, hsa-miR-342-3p, hsa-miR-34a-5p, hsa-miR-34b-5p, hsa-miR-3609, hsa-miR-3611, hsa-miR-3612, hsa-miR-3613-3p, hsa-miR-3613-5p, hsa-miR-362-3p, hsa-miR-3622a-3p, hsa-miR-3622b-3p, hsa-miR-363-3p, hsa-miR-3646, hsa-miR-365a-3p, hsa-miR-365a-5p, hsa-miR-365b-5p, hsa-miR-3660, hsa-miR-3662, hsa-miR-3667-3p, hsa-miR-3668, hsa-miR-367-3p, hsa-miR-3680-5p, hsa-miR-3681-5p,
hsa-miR-3689a-3p, hsa-miR-3689b-3p, hsa-miR-3689c, hsa-miR-3689d, hsa-miR-374a-5p, hsa-miR-374b-5p, hsa-miR-376b-5p, hsa-miR-376c-5p, hsa-miR-377-3p, hsa-miR-377-5p, hsa-miR-378a-5p, hsa-miR-379-3p, hsa-miR-381-3p, hsa-miR-3908, hsa-miR-3909, hsa-miR-3924, hsa-miR-3928-5p, hsa-miR-3929, hsa-miR-3940-3p, hsa-miR-3941, hsa-miR-3942-5p, hsa-miR-3943, hsa-miR-3976, hsa-miR-422a, hsa-miR-424-5p,
hsa-miR-4252, hsa-miR-4272, hsa-miR-4277, hsa-miR-4279, hsa-miR-4282, hsa-miR-4284, hsa-miR-4286, hsa-miR-429, hsa-miR-4298, hsa-miR-4313, hsa-miR-4314, hsa-miR-4326, hsa-miR-4328, hsa-miR-433-3p, hsa-miR-4418, hsa-miR-4425, hsa-miR-4432, hsa-miR-4438, hsa-miR-4439, hsa-miR-4443, hsa-miR-4453, hsa-miR-4463, hsa-miR-4464, hsa-miR-4465, hsa-miR-4469,
hsa-miR-4470, hsa-miR-4473, hsa-miR-4478, hsa-miR-4484, hsa-miR-4486, hsa-miR-4487, hsa-miR-4499, hsa-miR-449b-3p, hsa-miR-449c-3p, hsa-miR-449c-5p, hsa-miR-4501, hsa-miR-451a, hsa-miR-4522, hsa-miR-4524a-3p, hsa-miR-4526, hsa-miR-4536-5p, hsa-miR-4537, hsa-miR-4538, hsa-miR-455-3p, hsa-miR-4635, hsa-miR-4638-5p, hsa-miR-4639-3p, hsa-miR-4641, hsa-miR-4643, hsa-miR-4646-3p,
hsa-miR-4646-5p, hsa-miR-4649-3p, hsa-miR-4649-5p, hsa-miR-4650-3p, hsa-miR-466, hsa-miR-4661-5p, hsa-miR-4662a-5p, hsa-miR-4666a-3p, hsa-miR-4668-5p, hsa-miR-4690-3p, hsa-miR-4691-5p, hsa-miR-4698, hsa-miR-4701-3p, hsa-miR-4703-5p, hsa-miR-4717-3p, hsa-miR-4720-3p, hsa-miR-4722-3p, hsa-miR-4722-5p, hsa-miR-4723-3p, hsa-miR-4725-5p, hsa-miR-4726-3p, hsa-miR-4728-5p, hsa-miR-4729, hsa-miR-4735-3p, hsa-miR-4740-3p,
hsa-miR-4748, hsa-miR-4750-3p, hsa-miR-4758-3p, hsa-miR-4766-3p, hsa-miR-4768-3p, hsa-miR-4772-3p, hsa-miR-4775, hsa-miR-4778-3p, hsa-miR-4778-5p, hsa-miR-4781-3p, hsa-miR-4782-5p, hsa-miR-4786-3p, hsa-miR-4789-3p, hsa-miR-4789-5p, hsa-miR-4793-3p, hsa-miR-4798-3p, hsa-miR-4799-5p, hsa-miR-4804-3p, hsa-miR-483-3p, hsa-miR-484, hsa-miR-485-3p, hsa-miR-485-5p, hsa-miR-487a-3p, hsa-miR-488-5p, hsa-miR-494-3p,
hsa-miR-497-3p, hsa-miR-498-5p, hsa-miR-5001-3p, hsa-miR-5007-5p, hsa-miR-5009-3p, hsa-miR-5010-3p, hsa-miR-5011-5p, hsa-miR-504-3p, hsa-miR-504-5p, hsa-miR-506-5p, hsa-miR-508-5p, hsa-miR-5089-3p, hsa-miR-509-3-5p, hsa-miR-509-5p, hsa-miR-5094, hsa-miR-511-3p, hsa-miR-511-5p, hsa-miR-512-3p, hsa-miR-513a-5p, hsa-miR-513c-5p, hsa-miR-514b-5p, hsa-miR-515-3p, hsa-miR-516a-3p, hsa-miR-516b-5p, hsa-miR-5186,
hsa-miR-519c-3p, hsa-miR-519d-3p, hsa-miR-519e-3p, hsa-miR-520f-3p, hsa-miR-526b-3p, hsa-miR-539-3p, hsa-miR-542-3p, hsa-miR-548a-5p, hsa-miR-548ab, hsa-miR-548ac, hsa-miR-548ad-5p, hsa-miR-548ae-3p, hsa-miR-548ae-5p, hsa-miR-548ah-3p, hsa-miR-548ah-5p, hsa-miR-548aj-3p, hsa-miR-548aj-5p, hsa-miR-548ak, hsa-miR-548am-3p, hsa-miR-548am-5p, hsa-miR-548an, hsa-miR-548ap-5p, hsa-miR-548aq-3p, hsa-miR-548aq-5p, hsa-miR-548ar-5p,
hsa-miR-548as-5p, hsa-miR-548au-5p, hsa-miR-548av-5p, hsa-miR-548aw, hsa-miR-548ay-5p, hsa-miR-548b-5p, hsa-miR-548bb-3p, hsa-miR-548bb-5p, hsa-miR-548c-5p, hsa-miR-548d-3p, hsa-miR-548d-5p, hsa-miR-548e-5p, hsa-miR-548f-5p, hsa-miR-548g-5p, hsa-miR-548h-3p, hsa-miR-548h-5p, hsa-miR-548i, hsa-miR-548j-3p, hsa-miR-548j-5p, hsa-miR-548k, hsa-miR-548l, hsa-miR-548o-5p, hsa-miR-548p, hsa-miR-548w, hsa-miR-548x-3p,
hsa-miR-548x-5p, hsa-miR-548y, hsa-miR-548z, hsa-miR-550b-2-5p, hsa-miR-550b-3p, hsa-miR-552-3p, hsa-miR-552-5p, hsa-miR-5571-5p, hsa-miR-558, hsa-miR-5580-3p, hsa-miR-5585-3p, hsa-miR-5586-5p, hsa-miR-5589-3p, hsa-miR-559, hsa-miR-561-3p, hsa-miR-562, hsa-miR-5681b, hsa-miR-5685, hsa-miR-5690, hsa-miR-5692a, hsa-miR-5697, hsa-miR-5698, hsa-miR-5699-5p, hsa-miR-5706, hsa-miR-574-3p,
hsa-miR-576-3p, hsa-miR-584-3p, hsa-miR-589-3p, hsa-miR-589-5p, hsa-miR-590-3p, hsa-miR-590-5p, hsa-miR-603, hsa-miR-605-5p, hsa-miR-6073, hsa-miR-6074, hsa-miR-6086, hsa-miR-6134, hsa-miR-615-3p, hsa-miR-619-5p, hsa-miR-621, hsa-miR-622, hsa-miR-625-3p, hsa-miR-627-3p, hsa-miR-633, hsa-miR-642a-5p, hsa-miR-646, hsa-miR-6499-3p, hsa-miR-650, hsa-miR-6504-3p, hsa-miR-6506-5p,
hsa-miR-6507-3p, hsa-miR-6509-3p, hsa-miR-6511a-5p, hsa-miR-6512-3p, hsa-miR-6516-5p, hsa-miR-656-3p, hsa-miR-658, hsa-miR-660-3p, hsa-miR-661, hsa-miR-663a, hsa-miR-665, hsa-miR-670-3p, hsa-miR-6720-5p, hsa-miR-6722-5p, hsa-miR-6727-3p, hsa-miR-6729-5p, hsa-miR-6734-3p, hsa-miR-6736-5p, hsa-miR-6740-3p, hsa-miR-6741-3p, hsa-miR-6742-3p, hsa-miR-6747-3p, hsa-miR-6749-3p, hsa-miR-675-5p, hsa-miR-6755-5p,
hsa-miR-676-3p, hsa-miR-6760-3p, hsa-miR-6764-5p, hsa-miR-6765-3p, hsa-miR-6768-3p, hsa-miR-6769b-3p, hsa-miR-6776-5p, hsa-miR-6778-3p, hsa-miR-6779-5p, hsa-miR-6780a-3p, hsa-miR-6780a-5p, hsa-miR-6783-3p, hsa-miR-6785-5p, hsa-miR-6787-3p, hsa-miR-6788-5p, hsa-miR-6791-3p, hsa-miR-6792-3p, hsa-miR-6799-5p, hsa-miR-6801-3p, hsa-miR-6806-3p, hsa-miR-6806-5p, hsa-miR-6807-3p, hsa-miR-6807-5p, hsa-miR-6808-5p, hsa-miR-6810-3p,
hsa-miR-6815-3p, hsa-miR-6817-3p, hsa-miR-6819-3p, hsa-miR-6820-3p, hsa-miR-6829-3p, hsa-miR-6830-3p, hsa-miR-6836-3p, hsa-miR-6840-3p, hsa-miR-6849-3p, hsa-miR-6849-5p, hsa-miR-6851-5p, hsa-miR-6852-3p, hsa-miR-6852-5p, hsa-miR-6858-3p, hsa-miR-6867-5p, hsa-miR-6870-3p, hsa-miR-6872-3p, hsa-miR-6873-3p, hsa-miR-6874-3p, hsa-miR-6875-3p, hsa-miR-6877-3p, hsa-miR-6880-5p, hsa-miR-6881-3p, hsa-miR-6883-3p, hsa-miR-6883-5p,
hsa-miR-6884-5p, hsa-miR-6885-3p, hsa-miR-6889-3p, hsa-miR-6890-3p, hsa-miR-6892-3p, hsa-miR-6893-5p, hsa-miR-7106-5p, hsa-miR-7109-3p, hsa-miR-7110-3p, hsa-miR-7111-3p, hsa-miR-7151-3p, hsa-miR-7153-3p, hsa-miR-7160-5p, hsa-miR-744-5p, hsa-miR-758-3p, hsa-miR-766-3p, hsa-miR-7703, hsa-miR-7843-3p, hsa-miR-7847-3p, hsa-miR-7848-3p, hsa-miR-7852-3p, hsa-miR-8052, hsa-miR-8054, hsa-miR-8055, hsa-miR-8076,
hsa-miR-8086, hsa-miR-8485, hsa-miR-873-5p, hsa-miR-876-5p, hsa-miR-877-3p, hsa-miR-887-3p, hsa-miR-887-5p, hsa-miR-889-3p, hsa-miR-890, hsa-miR-891a-3p, hsa-miR-892a, hsa-miR-9-5p, hsa-miR-92a-1-5p, hsa-miR-92a-3p, hsa-miR-92b-3p, hsa-miR-93-5p, hsa-miR-933, hsa-miR-935, hsa-miR-939-3p, hsa-miR-940, hsa-miR-942-5p, hsa-miR-943, hsa-miR-98-3p, hsa-miR-98-5p, hsa-miR-99b-3p

microRNA set: positive regulation of vascular endothelial growth factor production (GO:0010575)
